male meiotic chromosome movement towards spindle pole
Drosophila melanogaster, Gene Ontology annotations

The directed movement of chromosomes in the center of the spindle towards the spindle poles, mediated by the shortening of microtubules attached to the chromosomes, during male meiosis.

Identifier: GO:0016346
Synonyms: chromosome movement towards spindle pole during male meiosis; male meiotic chromosome movement to spindle pole
Parent terms: is a meiotic chromosome movement towards spindle pole; part of male meiosis chromosome segregation
Aspect: biological process
Evidence codes: IMP mutant phenotype

Genes annotated directly (1):
- Klp67A (Kinesin-like protein at 67A): involved in, IMP PMID:15252134
